Organism: Homo sapiens
Source: Rat Genome Database disease ontology annotations
Further genes annotated only to more specific terms: 16919
Evidence codes: IAGP association of genotype and phenotype

Genes annotated directly (1):
- IL1R2 (interleukin 1 receptor type 2): IAGP PMID:25158664

Disease: organ system cancer
A cancer that is classified based on the organ it starts in.
Identifier: DOID:0050686
Parent terms: is a cancer; is a Neoplasms by Site
Child terms with annotated genes: respiratory system cancer (6923); immune system cancer (5434); musculoskeletal system cancer (1961); integumentary system cancer (238); head and neck cancer (1993); breast cancer (7489); endocrine gland cancer (14651); peritoneum cancer (9); cardiovascular cancer (54); reproductive organ cancer (14483); hematologic cancer (6125); nervous system cancer (2712); gastrointestinal system cancer (11998); urinary system cancer (9027); thoracic cancer (4248)
